Croup
Homo sapiens, Harmonizome dataset DISEASES Text-mining Gene-Disease Association Evidence Scores 2025

A respiratory system infectious disease that involves inflammation, edema, and subsequent obstruction of the larynx, trachea, and bronchi. The disease is caused by viruses, bacteria, allergies and inhaled irritants. It is marked by episodes of difficult breathing and hoarse metallic cough in infants and young children. Croup is caused by parainfluenza virus (types 1 and 2), Influenza A and B viruses, Measles virus, adenovirus, respiratory syncytial virus, Staphylococcus and Streptococcus. (Human Disease Ontology, DOID_9395)

Set type: disease
Association: gene-disease associations from automated text-mining of biomedical literature
Measurement: association by text-mining

Genes (94):
ACE2 ANKRD60 CRP LCORL DMRT3 PIM2 C6orf132 CD4 IFNB1 IL6 GCNT7 IFNG ZFAT PPP1CA IFNA1 NCAPG CD46 IL10 PLP2 TNF CD8A CDHR3 ANPEP IFIH1 ZNF17
CXCL8 SH2D3A CCL5 IL1B IRF3 CXCL10 TMPRSS2 IL4 IL13 LLPH ATP12A IYD ATP4A ALB CLCN2 MAVS IL5 TBX3 CCL3 DPP4 IL2 SLC24A5 FURIN ICAM1 TLR2
SH2D3C TLR7 MYOM2 ERV3-1 PIM3 STAT1 IFNA2 ACE OCA2 GPT ERVFRD-1 CTSL CSF2 IL1A CCL2 TRERF1 TLR4 STAT2 TLR3 TSLP ERVW-1 IL17A HRC ASZ1 SLAMF1
CLEC4M TRPM1 IFNA17 OXLD1 ZCCHC18 STAU2 CCL11 IFNA14 IFNA7 IFNA4 PCSK5 CXCL9 MYBPH IFNA5 CD209 MLANA TAF8 IRF7 IL33
